Organism: Nakaseomyces glabratus CBS 138
Source: Gene Ontology annotations
Aspect: molecular function
Evidence codes: IEA electronic annotation

Genes annotated directly (1):
- CAGL0M05159g: enables, IEA

GO term: RNA stem-loop binding
Binding to a stem-loop in an RNA molecule. An RNA stem-loop is a secondary RNA structure consisting of a double-stranded RNA (dsRNA) stem and a terminal loop.
Identifier: GO:0035613
Synonyms: RNA hairpin binding; RNA hairpin loop binding
Parent terms: is a RNA binding
